# multiple epiphyseal dysplasia 1

Organism: Homo sapiens
Source: Rat Genome Database disease ontology annotations
Evidence codes: EXP inferred from experiment; IAGP association of genotype and phenotype

A multiple epiphyseal dysplasia that has material basis in heterozygous mutation in the COMP gene on chromosome 19p13.

Genes annotated directly (2):
- COL1A1 (collagen type I alpha 1 chain): IAGP from ClinVar PMID:25741868
- COMP (cartilage oligomeric matrix protein): EXP from CTD PMID:7670472; IAGP from ClinVar; IAGP from OMIM; 7 more

Identifier: DOID:0070303
Synonyms: EDM1; MED1; multiple epiphyseal dysplasia, cartilage oligomeric matrix protein related; multiple epiphyseal dysplasia, COMP-related; MULTIPLE EPIPHYSEAL DYSPLASIA TYPE 1; polyepiphyseal dysplasia type 1
Parent terms: is a autosomal dominant disease; is a multiple epiphyseal dysplasia
